Gene list: egg retention WBPhenotype:0000545
Species: Caenorhabditis elegans
Database: WormEnrichr library Phenotypes WormBase 2018
Set type: genes associated with a phenotype

Genes (48):
ftt-2 W02B3.8 egl-35 vav-1 egl-47 egl-14 daf-14 Y113G7A.2 apl-1 egl-6 egl-21 immt-1 sao-1 egl-4 fahd-1 grk-2 egl-32 unc-63 duox-2 syd-1 egl-30 egl-10 unc-38 F53G12.18 png-1
tph-1 unc-43 F52E1.12 bli-3 egl-2 egl-3 egl-11 egl-12 osm-11 ZK1290.18 egl-40 egl-1 egl-9 syd-9 unc-31 fcd-2 Y11D7A.16 hmg-1.2 fis-1 lin-42 daf-8 ser-1 syd-2
